microRNA: mmu-miR-6965-5p
Species: Mus musculus
Database: DIANA-TarBase v9

Targets supported by HITS-CLIP (5):
Samtor, Setd7, Rlim, Scmh1, Epc2
